Organism: Danio rerio
Source: FishEnrichr library GO Biological Process 2018
Set type: genes annotated to a Gene Ontology biological process

Genes (10):
clcf1, col12a1a, col12a1b, socs3a, m17, il6st, cntfr, tncb, sfpq, cntf

Gene list: regulation of axon regeneration (GO:0048679)
